Organism: Homo sapiens
Source: HGNC gene groups

Members (9):
COA4, CHCHD1, CHCHD5, CHCHD6, CHCHD7, CHCHD10, CHCHD4, CHCHD2, CHCHD3

Gene group: Coiled-coil-helix-coiled-coil-helix domain containing proteins (CHCHD)
References: PMID:27631878.
Identifier: HGNC group 489
